Organism: Caenorhabditis elegans
Source: WormEnrichr library GO Biological Process GeneRIF Predicted zscore
Set type: genes predicted for the term from their co-expression with genes already linked to it

Genes (200):
aap-1, ama-1, ani-1, apc-1, apc-17, apr-1, arid-1, aspm-1, athp-1, athp-2, atl-1, atm-1, attf-3, B0511.12, bath-11, bath-14, bath-34, bath-7, bltp-2, bmk-1, brf-1, btf-1, C16C8.21, C18H2.2, C27F2.7,
C28A5.1, C30G12.6, C50F2.2, cdc-5L, cec-6, ced-5, cip-2A, citk-2, cmtr-1, coh-3, daf-15, dcaf-1, dcr-1, ddb-1, ddx-19, dgk-4, dhc-1, dna-2, dom-3, dpy-28, duo-2, ecps-1, ego-1, emb-5, eri-1,
evl-14, F54B3.1, F55A11.4, F55A3.6, F55A3.7, F59H6.2, fbxa-118, fbxa-193, fbxa-203, fbxa-204, fbxa-205, fbxc-43, fcd-2, fnci-1, gcn-2, gei-6, gldr-2, glp-1, gon-4, gsox-1, hcf-1, hcp-1, hcp-6, heri-1, him-1,
him-17, hira-1, his-59, hrpk-2, hsr-9, htp-3, icp-1, ints-1, ints-7, isw-1, jmjd-1.2, K05C4.4, K06B9.4, kin-18, let-363, let-711, let-716, lex-1, lin-13, lin-35, lin-38, M116.5, M162.9, magu-1, mask-1,
mcd-1, mdt-17, mel-28, mes-3, mes-4, met-2, mre-11, msh-2, msh-5, msh-6, mtk-1, mtm-3, mtr-4, mus-101, mut-7, nfi-1, nmy-2, npp-10, npp-14, npp-15, npp-21, npp-3, npp-6, npp-8, par-4,
parn-1, pcmd-1, phf-10, pik-1, pold-1, pole-1, polq-1, ppm-1.D, prp-8, R119.1, R11D1.1, rad-50, rad-54.L2, rcor-1, rgr-1, rict-1, rig-4, rmh-1, rod-1, rrf-3, rtel-1, sas-1, scc-1, scc-2, scc-3,
set-28, set-5, sftb-1, sin-3, sinh-1, smc-3, smc-4, smc-5, smc-6, smg-3, smgl-2, smrc-1, snpc-4, spd-5, spin-4, spt-5, ssl-1, T16G12.6, T24B8.7, T26A5.2, taf-1, teg-4, thoc-2, tim-1, toe-1,
top-2, tra-2, trr-1, uba-2, ubr-4, ubr-5, unc-40, unc-71, utp-20, vps-18, W09D6.1, Y105E8A.21, Y110A7A.9, Y119C1A.1, Y35H6.3, Y48G1BM.8, Y50D4A.1, Y52B11A.11, Y53F4B.5, Y57A10A.4, Y71H2B.11, Y79H2A.4, ythc-2, ztf-20, zyg-9

Set: regulation of helicase activity (GO:0051095)
